ZNF74 (zinc finger protein 74)
Homo sapiens, ChEA3 tissue library, hematopoietic

Content: genes co-expressed with the factor in samples of this tissue

Co-expressed genes (300):
CNGA4, RP11-680L20.1, OR4A6P, PPIAL4C, IGHV1OR15-3, VPS33B, TRIM34, MAP9, BNIP3P40, CLEC20A, TVP23B, ALDH7A1P1, PDSS2, AC092106.1, TOP2B, MTFMT, USP53, TMEM161B, TAF6L, CRIP1P2, AC010894.4, CLCC1, PPIAL4E, RPS3AP42, HNRNPMP2,
RP11-101E3.5, ARK2N, PRKAR1B, SLC9A7, BTBD3, PPIAP14, RP11-466C23.5, TMEM97P2, RP11-848D3.4, OR51B6, SMARCAD1, RP11-571F15.3, RBM23, ZNF665, PPIAL4A, SSBP2, TYW2, XPNPEP3, HEMK1, HPN, CLBA1, CCDC93, PSME3IP1, AC243756.1, KDM5A,
CTD-2583A14.11, CTD-2267D19.7, CFAP74, RP11-420H19.1, SHH, ZNF33CP, UBE2Q2P1, GOLPH3L, RP11-305B6.1, NFASC, FMO11P, ACADSB, SPIRE2, TRIM52, MLANA, HOGA1, STAC2, CCDC38, TAS2R14, RPL6P30, AC012671.2, SUGT1P3, RP11-382D8.5, MTND3P16, SRP9,
RP11-680E19.1, AC007326.12, UTRN, VDAC1P8, GGT6, OR2G2, KCNK3, ZNF114, SLC60A2, CYCSP40, CTC-281F24.3, RP11-23A22.1, LL22NC03-84E4.8, CFAP20DC, ASAP3, ZNF444, MT3, AQR, RP11-281O15.2, WBP11P1, VTA1, RP5-1132H15.2, MOGAT3, NPAP1P2, YWHAQP5,
RPL35AP12, CTD-2267D19.4, MSANTD3, SYK, AAMDC, EFNA4, RP11-567O18.1, BKGD, AC018880.1, AC098831.4, ZNF713, DPF1, SIRPAP1, HS2ST1, DBF4B, CYP20A1, DENND2A, SLC25A51P3, RPL5P16, ILF2P2, KSR1P1, CTD-2057D4.2, RP11-483E23.12, RP11-536P16.11, CH17-184J24.5,
TSPY21P, RP11-17E15.1, ELOCP13, RP11-529J17.5, GS1-388B5.8, AC005042.1, AC006499.9, AC007322.5, AC008622.1, AC008641.1, AC011380.1, AC012363.1, AC016734.1, AC018902.1, AC022210.1, AC026449.1, AC055866.1, AC069499.1, AC073130.2, AC091304.1, AC098784.1, AC104581.1, AC105009.1, AC126407.1, AL049872.1,
AL138751.1, AL158839.1, AL356135.1, AP001888.1, CR759815.1, CR847794.1, CT476828.15, CT476828.7, CT476828.8, CTD-2031P19.4, GU182354.5, GU182358.3, HCG19P, IGHD1-1, IGHD1-14, IGHD1-20, IGHD1-26, IGHD1-7, IGHD1OR15-1A, IGHD1OR15-1B, IGHD2-21, IGHD4-11, IGHD4-17, IGHD4-23, IGHD4-4,
IGHD4OR15-4A, IGHD4OR15-4B, IGHD5-12, IGHD5-18, IGHD5-24, IGHD5-5, IGHD5OR15-5A, IGHD5OR15-5B, IGHD6-13, IGHD6-19, IGHD6-25, IGHD6-6, IGHD7-27, IGHV1OR16-2, IGHVIII-22-2, KRT18P53, NMTRS-TGA3-1, RP1-66C13.2, RP11-145M9.2, RP11-157B13.10, RP11-23E10.5, RP11-324E6.8, RP11-395E19.5, RP11-432M8.4, RP11-435I10.6,
RP11-467N20.8, RP11-552E4.4, RP6-166C19.17, RP6-166C19.18, RP6-166C19.20, RP6-166C19.23, RPL41P5, TRBD1, TRDD1, TRDD2, TRDD3, TSPY16P, USP9YP22, USP9YP24, WI2-1043J20.1, AC087651.1, FXYD6P3, RP11-627K11.5, IGHVII-62-1, AC063956.1, AC063956.2, AC009947.2, AC087499.8, CT47A6, RP1-37N7.7,
RP13-177J6.1, RP13-177J6.2, RP11-507A3.1, TRAPPC2P9, RP11-105L10.1, KRTAP9-11P, GU182354.3, RP5-1193P9.2, CTD-2579N5.4, CYP3A137P, RP11-42I10.3, KRTAP5-14P, TSPY18P, TSPY19P, CH17-223I5.7, RP11-485B17.12, RP4-608O15.3, CTB-147N14.7, RP11-1236K1.11, RP11-790L1.3, DUX4L12, AC006335.10, REXO1L4P, AL135842.1, AC010154.2,
RP6-166C19.12, RP6-166C19.13, RP6-166C19.15, RP6-166C19.16, RP6-166C19.19, RP6-166C19.21, RP11-492L8.1, CTD-2194M22.1, RP11-932O9.3, RP11-568A7.1, HLA-N, RP11-153F5.2, PRAMEF28P, AP000351.4, LGI1, RPS27AP14, SLC25A1P2, RP11-564H18.1, RP1-202I21.3, RP5-901A4.5, RP5-1014O16.9, ELOCP5, PLA2G12AP2, RP11-160K17.1, RP1-232L24.5,
RP11-657G5.2, GU182353.5, AC137527.2, RP11-111N20.4, ELOCP4, RP11-373F14.2, RP11-167H9.1, RP11-1437A8.7, RP11-23E10.7, RP11-726G23.8, GU182355.5, RP11-700E23.3, RP1-138A5.2, AC004386.3, GU182352.6, USP9YP8, AGPAT5P1, RP11-144A16.4, RP11-521D12.4, RP1-209B9.2, AC007557.5, SLC4A5, RP11-75A5.1, RP11-450H5.4, CHRNB4
